GO term: dol-P-Man:Man(6)GlcNAc(2)-PP-Dol alpha-1,2-mannosyltransferase activity
Species: Rattus norvegicus
Database: Gene Ontology annotations
Description: Catalysis of the reaction: an alpha-D-Man-(1->2)-alpha-D-Man-(1->2)-alpha-D-Man-(1->3)-[alpha-D-Man-(1->3)-alpha-D-Man-(1->6)]-beta-D-Man-(1->4)-beta-D-GlcNAc-(1->4)-alpha-D-GlcNAc-diphospho-di-trans,poly-cis-dolichol + a di-trans,poly-cis-dolichyl beta-D-mannosyl phosphate = an alpha-D-Man-(1->2)-alpha-D-Man-(1->2)-alpha-D-Man-(1->3)-[alpha-D-Man-(1->2)-alpha-D-Man-(1->3)-alpha-D-Man-(1->6)]-beta-D-Man-(1->4)-beta-D-GlcNAc-(1->4)-alpha-D-GlcNAc-diphospho-di-trans,poly-cis-dolichol + a di-trans,poly-cis-dolichyl phosphate + H+.
Identifier: GO:0052926
Parent terms: is a alpha-1,2-mannosyltransferase activity; is a GlcNAc(2)-PP-Dol mannosyltransferase activity
Aspect: molecular function
Evidence codes: ISO sequence orthology

Genes annotated directly (1):
- Alg9 (ALG9, alpha-1,2-mannosyltransferase): enables, ISO
